Organism: Rattus norvegicus
Source: Gene Ontology annotations
Aspect: molecular function
Evidence codes: IBA biological aspect of ancestor

Genes annotated directly: enables, IBA (7):
- ENSRNOG00000069029
- ENSRNOG00000067708
- Lilrc2 (leukocyte immunoglobulin-like receptor, subfamily C, member 2)
- Lilrb2 (leukocyte immunoglobulin like receptor B2)
- Lilrb3 (leukocyte immunoglobulin like receptor B3)
- LOC134485274 (leukocyte immunoglobulin-like receptor subfamily B member 3-like)
- Pirb (paired Ig-like receptor B)

GO term: inhibitory MHC class I receptor activity
Combining with a MHC class I protein complex to mediate signaling that inhibits activation of a lymphocyte.
Identifier: GO:0032396
Parent terms: is a MHC class I receptor activity
